# WM115 SKIN TenPx29

Organism: Homo sapiens
Source: Enrichr library CCLE Proteomics 2020
Set type: proteins with high abundance in a cell line or tissue by mass spectrometry
Resource: https://portals.broadinstitute.org/ccle

Genes (961):
AMD1, EML1, MMGT1, SEC22B, HLA-DMA, ITPK1, CD36, DSTYK, SEPTIN2, RRM2B, NRDC, OCRL, RASSF1, PDE6D, ARSL, KPNB1, SKIC2, PHLDB1, GPR155, TMTC2, SEPTIN8, LMAN1, GAPVD1, RCAN1, CYTL1,
ARHGAP5, NECTIN3, RNF216, FNTB, SERPINB2, ABI3BP, BSCL2, TRAPPC14, RNF17, ADAMTS1, GMPPA, EIF2AK4, TNPO1, SLC39A3, MPG, SFRP1, CAND1, INPPL1, FKBP7, ALKBH8, IRF4, SEC14L2, IKBIP, TBK1, IPO9,
FBXL18, DYNC2I1, PSMD1, IGSF3, ST3GAL5, SACK1E, VIPR1, TNFRSF10D, AKT3, SGCD, IQGAP3, TSNAX, FMN2, PSMD3, FNIP1, GASK1B, TNS3, FGD1, AMPD2, POLK, ROCK2, HLA-DRB4, FRMD5, SYNE3, DMD,
AP4M1, IKBKB, SLC6A6, RABGAP1, LMF1, RIOK2, PSMD5, NLGN4X, GREB1, NFATC2, MYO7A, PSMA2, HECTD4, CEP97, CUL7, USP35, COPS2, PHLDA3, EML5, MYO10, DNAJC16, PLEKHM2, PCDHGC4, SSH1, PCNX1,
STIM2, BTN3A3, SAAL1, EHD4, KIF3B, TCL1A, MOSPD2, CAMSAP2, B3GNT7, PSME4, SYNC, RPS24, SOAT1, ALG6, HEATR5A, WDR47, VAMP4, PEA15, NAV1, TRPM6, TSC2, APPL2, TCP11L1, COG3, GRB10,
UBE3B, RPAP1, CERT1, SSR3, TGDS, SULF1, COG4, STRIP1, SGCB, ADCY7, HDAC8, MTSS1, JARID2, MAGED1, MOB4, USP9X, SMURF2, MAEL, SEC23B, HAUS4, PSMB1, ZNF827, CCDC32, FBXL4, DPY19L1,
ANO10, UBA1, GFRA2, FNDC1, REM1, EIF4A2, NUDT18, RPS6KA6, PLP1, TMEM167A, PFKFB4, RPL23A, SND1, KLHL29, ERCC4, ARHGAP23, ASAP2, PPP2R1A, TUBGCP6, EIF3B, DYNC1LI2, MARK3, PGM3, TGFBI, VPS26B,
TRAPPC13, MAPRE2, FSCN1, FAM120C, CEP44, DOLK, hCG 1988162, FBXL20, NUDCD3, C7orf25, TENM1, HM13, VPS28, EIF2B4, ACTR2, PKM, UBE2R2, THEM4, MAP1B, COG5, VPS45, OLFML2A, EIF4A1, AP1M1, ADAM28,
IPO7, NAT14, MAGED2, RAD54L2, CEP76, ITIH5, FCRLA, RTL8C, UEVLD, SDC3, FRMD4A, FEZ2, MYO5A, DEPDC1, EMC7, ALG11, TRIM5, ENDOD1, EDEM3, ARHGEF11, ZBED8, ITGA11, CLN8, ME1, SLC30A6,
MYH10, AACS, NCAPD2, RNF123, SERPINE2, PSMD6, NCDN, CHST10, PIK3R4, BZW2, FLRT3, CYBRD1, IQCN, IFT81, BAX, ERBB2, CRTAP, SRPX2, TUBB2A, IPO13, EMC3, PRKACG, DISC1, ANKRD17, CHML,
AGAP1, POFUT2, AHCYL1, UTP14C, HECTD1, KIF13A, TRIM58, CSRP1, CLASP1, URGCP, KANK2, UGGT2, PLK2, HERC1, KBTBD2, METTL4, SLC35B2, HLA-DQB2, SNX24, PARVA, TTC14, NEMF, ARV1, RIC8B, ATP13A1,
BCAS3, MYO9A, APPBP2, SHOX2, RBPMS2, MMP13, ORMDL1, FKBP9, PPP2CB, CYP2U1, MMP1, MKLN1, RHEB, AAK1, TOM1L2, EMC2, GSK3B, ANKIB1, SMYD3, HERC2, SIPA1L2, TNIP3, TLN2, TRIM26, SELENOW,
GAS7, ITGB8, DDX19A, EMC1, PCBP4, AP3B1, COPZ1, TUBB, WLS, TMEM128, PPP2R5E, LAMA4, WDR87, CARD6, RABGGTA, COPB1, MAP4K5, TUSC3, ATP10D, FRYL, SLC12A4, PIK3C3, ADARB1, RAP2A, NUDT15,
SNX1, FASTK, PEX11G, FRMD6, LDHA, CHST12, PPP2R5C, PTPN14, PRNP, STK10, KIAA0232, IPCEF1, USP4, S100A3, FAP, PCDHB8, KLHL11, COG6, FKTN, AFG2A, CDKL5, NCAPG, EFEMP2, PSMA7, SMIM13,
CALD1, PRRT3, DAAM2, PRAM1, MFSD12, SPRY4, CD200, RAB3GAP1, SCYL2, XYLT1, PCDHB16, TIMP3, ASB3, TSN, WDR45, TULP3, ARAP3, SOX5, COL4A2, TRIM4, EIF2AK1, MAP4K3, CDC42BPA, ARHGEF1, S100B,
CYTH3, WDFY2, MTMR2, ERO1B, TMEM208, GIPC3, ATG2B, ZNF611, HIVEP3, KBTBD7, SEC61B, MAEA, FOXD2, MEF2A, KHDRBS3, NLGN1, MTCH1, ZFTA, TMX3, NF1, ETNK1, HDAC9, GALT, PREP, MON2,
FKBP11, PRKACA, HFE, CEPT1, CHST14, SNX8, ATM, MTCL2, INPP4A, ZFYVE1, RPN2, BTRC, AGAP3, EIF4G3, CNP, RPS26, TMEM47, AP4E1, SURF4, MEGF9, TMEM45A, GALNT2, PCDHGC3, RANBP17, DYNC1H1,
MLC1, HMCN1, COG1, TGFBRAP1, ARSK, RDX, P3H1, WWC3, SH2B3, MCAM, ZWILCH, ATG7, TMEM131, PSMB5, THADA, ELMO2, SNX13, COPB2, ACLY, STAT2, PRKAR2B, CALHM5, PLCH1, SMAD5, CC2D1B,
RGL1, SPATA13, EIF2B2, BCHE, IPO8, CADM3, TRPV4, RIPOR1, SRP72, NCK2, PSMB3, CTTNBP2NL, MYO1E, TUBA1C, TRAF3, SCLT1, GET4, TNPO3, NTM, TRIM35, NEFL, RRM2, PSMD7, KIF1B, BICD2,
C7, FBXO10, KAT2B, RASA3, EIF4G2, CCND1, ARPC2, HAUS5, MTPN, POU3F2, WASL, NAA25, NQO1, PREPL, FBXO44, DEPDC7, MOV10, MTMR9, PUS3, ZW10, RNF128, AVL9, SECISBP2L, NACC2, DET1,
EIF2B3, TUB, F8, COTL1, ARIH1, TSC22D1, URM1, MAN1A2, FABP7, ATXN10, PSMD14, TCAF1, FLT1, PTPN11, ZSWIM8, KIF14, COPS7A, TRIM31, ARMC9, UGGT1, DIS3L2, ARLN, SCARB2, UBLCP1, ABCF1,
ZCCHC24, NAE1, SPARC, DUSP4, ANKRD30A, SPRR2D, MYO9B, CALU, ITGB3, DNAJC25, TRIL, SNX25, AP3M2, ARL6IP6, ANKH, RBMS3, CCNY, SEC24A, KCNN4, SRGAP2, PPM1F, PDE1C, YPEL5, UBR1, IRGQ,
TBC1D13, INPP5F, GLUD2, FRY, KPNA6, CKAP5, KIF3A, CRIP2, MAPKBP1, ERCC1, PKD2, MAP2, AKT1, DGKQ, PTAR1, GSK3A, LYPD1, USP34, ARHGEF10, PIGN, TANC2, UBA3, PSMC5, ANKRD50, MAP2K4,
P2RX7, ELP6, BTBD2, LMF2, TBC1D9B, DHX29, USP40, CCNDBP1, VARS1, NRBP1, PTPRZ1, CYB5R2, PLCG1, SNX10, USP47, PBK, TMEM163, GSTM3, APBB1, ZC3H7A, PLXNA3, ARPC1B, RNASEL, SACS, STON1,
LOXL4, CSPG4, TBC1D23, ARPC4, MPZ, CHMP2A, COL4A1, GDI1, UBE3A, CSDE1, CBR1, RAB5C, DOCK1, EXOC4, ACAN, HSPA12A, TESK1, TLN1, DAD1, IFT140, NBPF1, TAOK3, SLC22A17, USP32, ANAPC2,
TNS2, RAB3GAP2, DOCK7, STXBP1, PLOD1, MTMR4, RHOBTB3, HOOK3, PSMB4, CLASP2, RPL10, ANKFY1, NEMP2, SLFN11, AMN1, VANGL2, TUBGCP3, MICAL3, RIPK1, TUBGCP2, TUT7, PPP6R3, PAM, MELK, TMEM164,
NIBAN2, STK17A, WDR7, SIRAL1, FAM114A1, AGPAT1, MTMR6, NAP1L5, ASB6, SNX6, TMEM181, TEAD1, LPAR1, FGF1, ADH5, TOX2, TANC1, FREM2, UBE3C, VPS51, THUMPD3, CHPF, BPGM, ADAM12, IFT88,
DRG1, HYCC1, SASH1, RAB28, PI4KB, RABGGTB, LEPROT, CEP72, CNTNAP3B, VPS8, ELAC1, NAA35, PAIP1, IFT52, FANCG, KDELR3, PEF1, ROBO1, PLOD3, XRN1, CLCC1, VAMP5, SCUBE3, PMM1, SEPTIN10,
PIK3CA, GCN1, DPY19L4, PEPD, CDC42EP3, ILDR2, WDR26, EXOC6B, TECPR2, ESYT2, TSG101, RAPGEF3, DGKK, PTPN12, AHR, MYH15, SNX18, PPP6C, PELO, WDFY3, HLA-DRB3, ANKS1B, BRAT1, RNF141, STX1B,
B3GLCT, CHPF2, GMPPB, RANBP9, ARAP2, DYNLT3, SARM1, PPP2R2B, CAP2, RASSF8, IFT172, LDLRAD3, RELCH, PCMTD2, HDLBP, COL15A1, SYNM, HLA-DRB5, TAOK1, ZDHHC2, SIL1, KCTD13, SMG8, USO1, CMTR1,
WWTR1, CCDC9B, F2R, TUBA3C, TMEM67, RPS11, TNC, TRPV2, OLFML3, COPS5, SH3PXD2A, EEF1A1P5, TCF25, KIAA0513, RPL3, DDX19B, ANGEL1, FBXO7, DENND6A, CHMP7, PAFAH1B1, MAPK3, IFT25, ARIH2, COPA,
TTC13, LOXL3, COMMD4, FTO, PSMD11, ELOVL4, ARHGAP35, CRMP1, YKT6, CYP7B1, POMT1, RND3, CTHRC1, ARF4, GNPDA2, ZNG1B, APOD, PTMS, DAG1, GPS1, DENND5B, CMTM7, RAB5A, CTNNAL1, COPS4,
SRPK2, LPCAT2, KANK4, CHSY3, LSAMP, VPS33B, GBE1, GPX8, TRO, SMARCD3, PLXNB3, PSMD12, CKAP4, SEC24B, MT-ND5, KNTC1, TRAM2, SKIC3, CD96, ZYG11B, BDH2, LZTR1, TRAF1, G6PC3, PSMA6,
CDSN, CYTH2, MSL2, TIGAR, SMG9, ROGDI, CBR3, VPS53, NT5DC2, FAM20C, ANAPC5, IFT70A, CMTM5, PPCS, PCDHB7, AEBP1, TCAF2, FBXO22, PIK3CG, ITGA1, PTPN9, SEMA3B, ANKRD52, BRPF3, BICD1,
CMTM3, COPZ2, DPY19L3, COG2, PCDHGA10, PANK1, STXBP6, TUBA1B, NANP, FAM120B, UBE4B, MYH7B, SOX10, AKT2, COPG1, FAM114A2, WNK4, MMP15, SEC23A, LRP1B, GSN, XPO7, PSMC2, CIP2A, DRG2,
ANXA5, HSF2, CTPS2, RAF1, RHBDD2, STARD13, WIPI2, SPRED1, FAM89A, RAP1GDS1, SEC24D, RO60, DMXL1, PSMD13, TUBGCP5, LZTS1, PPP2R5D, PSTPIP1, UBR4, CAMK4, CSF1, SCYL1, LANCL1, ZZEF1, CADM4,
RPL27A, STRA6, PRKG1, SPPL3, UGP2, TPMT, PLEKHG4, MAP2K5, SCAI, HARS1, COL4A5, EXT2, GNG2, COG8, PGM2, PRKAR1B, WIPI1, PCGF3, COPS3, SNAP91, CERS1, COG7, ST3GAL4, CD22, MAP9,
KRT17, NDUFB8, GNL1, IFFO1, OSTC, ATAT1, GBF1, TNFRSF19, GPSM2, PRPS2, CSRP2, PAPOLA, PSMD8, AMPH, C11orf68, CTSK, RPS6KA3, PSMD2, PANK2, ETV3, LRP12, FARS2, TYRO3, PRKD1, ATG14,
SELENON, DENND5A, MCF2L, BZW1, BECN1, MAPK1, AFAP1L1, CCSER2, DUSP6, CRYL1, NPTX1
